DisGeNET Gene-Disease Associations
Organism: Homo sapiens
Source: Harmonizome
Gene-disease associations sourced from curated repositories, GWAS catalogues, animal models and the scientific literature

## Residual Tumor
Genes: CSF2, IL2

## Nerve Root Compression
Genes: IDUA, VIM

## Telomere Length, Mean Leukocyte
Genes: LOC102723407, STN1

## Pruritus Chronic
Genes: B3GAT1, CD160, TAC1, TRPA1, TRPV3

## Polycythemia Due To Fall In Plasma Volume
Genes: VHL

## Bathing Suit Ichthyosis
Genes: F13A1, F13B, TGM1

## Malignant Pleurisy
Genes: CSF2, CXCL8

## Optic Perineuritis
Genes: MOG

## Ovarian Sclerosing Stromal Tumor
Genes: TFE3

## 12P12.1 Microdeletion Syndrome
Genes: SOX5

## Enteroviral Dermatomyositis Syndrome
Genes: BTK

## Infection In Solid Organ Transplant Recipients
Genes: MBL2

## Familial Acute Myeloid Leukemia With Mutated Cebpa
Genes: GATA2

## Trisomy 2
Genes: AFP, ALK, EFNB1, GATA1, TNFRSF8, UROD

## Thiamine-Responsive Megaloblastic Anemia
A type of megaloblastic anemia (i.e., anemia characterized by the presence of erythroblasts that are larger than normal) that improves upon the administration of thiamine. (Human Phenotype Ontology, HP_0004860)
Genes: ALMS1, CISD2, SLC19A2, WFS1

## Nocturnal Eating-Drinking Syndrome
Genes: RAI1

## Calcifying Fibrous Pseudotumor
Genes: CD34, EGFR, ESR1, TMCO1, VIM

## Polyp Of Gallbladder
Genes: ADCYAP1

## Chronic Hemolysis
Genes: CD59, G6PD, PMP22, PRDX2, PRRX2, UBL4A

## Pulmonary Melioidosis
Genes: PTGS2

## Brugada Syndrome 9
Genes: KCND3

## Lichenoid Drug Eruption
Genes: ALK, HLA-DOA, PDCD1, TNFRSF11A

## Rifampicin Resistant Tuberculosis
Genes: NCAPG2, RHOF, RNF34

## Fulminant Hepatitis B
Genes: IFNG, IL10

## Congenital Peripheral Neuropathy
Genes: SFTPC

## Choroidal Dystrophy, Central Areolar 2
Genes: CDH3, PRPH2

## Hyperthyroid Cardiac Disease
Genes: ATP2C1

## Deficiency Of Isomerase
Genes: EBP, HSD3B7, MPI, RPE65

## Astrocytoma, Low-Grade, Somatic
Genes: BRAF

## Polyglucosan Body Myopathy 2
Genes: GYG1

